Gene list: TG(20:4(8Z,11Z,14Z,17Z)/20:4(5Z,8Z,11Z,14Z)/22:5(7Z,10Z,13Z,16Z,19Z))
Species: Homo sapiens
Database: Harmonizome dataset HMDB Metabolites of Enzymes
Link: http://www.hmdb.ca/metabolites/HMDB55633
Set type: metabolite
Association: protein-metabolite associations by manual literature curation
Measurement: association by literature curation

Genes (34):
- APOA1 (apolipoprotein A1)
- APOA4 (apolipoprotein A4)
- APOA5 (apolipoprotein A5)
- APOB (apolipoprotein B)
- APOC3 (apolipoprotein C3)
- APOE (apolipoprotein E)
- CD36 (CD36 molecule (CD36 blood group))
- CEL (carboxyl ester lipase)
- CES1 (carboxylesterase 1)
- CETP (cholesteryl ester transfer protein)
- CPT1A (carnitine palmitoyltransferase 1A)
- CPT1B (carnitine palmitoyltransferase 1B)
- CPT2 (carnitine palmitoyltransferase 2)
- DGAT1 (diacylglycerol O-acyltransferase 1)
- DGAT2 (diacylglycerol O-acyltransferase 2)
- LIPA (lipase A, lysosomal acid type)
- LIPC (lipase C, hepatic type)
- LIPE (lipase E, hormone sensitive type)
- LIPF (lipase F, gastric type)
- LIPG (lipase G, endothelial type)
- LPL (lipoprotein lipase)
- MGLL (monoglyceride lipase)
- MOGAT1 (monoacylglycerol O-acyltransferase 1)
- MOGAT2 (monoacylglycerol O-acyltransferase 2)
- MOGAT3 (monoacylglycerol O-acyltransferase 3)
- MTTP (microsomal triglyceride transfer protein)
- P4HB (prolyl 4-hydroxylase subunit beta)
- PLB1 (phospholipase B1)
- PNLIP (pancreatic lipase)
- PNLIPRP1 (pancreatic lipase related protein 1)
- PNLIPRP2 (pancreatic lipase related protein 2 (gene/pseudogene))
- PNPLA3 (patatin like domain 3, 1-acylglycerol-3-phosphate O-acyltransferase)
- PNPLA4 (patatin like domain 4, phospholipase and triacylglycerol lipase)
- SLC27A1 (solute carrier family 27 member 1)
